Organism: Rattus norvegicus
Source: Rat Genome Database disease ontology annotations
Evidence codes: ISO sequence orthology

Genes annotated directly (6):
- Ada (adenosine deaminase): ISO PMID:9255891
- Dhcr24 (24-dehydrocholesterol reductase): ISO from CTD PMID:16469060
- Ldlr (low density lipoprotein receptor): ISO from CTD PMID:16469060
- Flot1 (flotillin 1): ISO from CTD PMID:16469060
- Lss (lanosterol synthase): ISO from CTD PMID:16469060
- Hmgcr (3-hydroxy-3-methylglutaryl-CoA reductase): ISO from CTD PMID:16469060

Disease: Q fever
A primary bacterial infectious disease that is a zoonotic infectious disease affecting multiple organs, has material basis in Coxiella burnetii, which is transmitted by inhalation of air contaminated by barnyard dust containing dried placental material, birth fluids, or excreta of infected herd animals, transmitted by ingestion of contaminated milk, transmitted by tick bites and transmitted by contact with infected person. The infection has symptom fever, has symptom headache, has symptom cough, has symptom pleuritic chest pain, has symptom myalgia and has symptom arthralgia.
Identifier: DOID:11100
Synonyms: Acute Q Fever; Acute Q Fevers; Chronic Q Fever; Chronic Q Fevers; Coxiella burnetii Fever; Coxiella burnetii Fevers
Parent terms: is a primary bacterial infectious disease; is a Gram-Negative Bacterial Infections
